# IWP 12

Organism: Homo sapiens
Source: Probes & Drugs

Targets (7):
- HPGD (15-hydroxyprostaglandin dehydrogenase): biochemical pActivity 4.65
- CYP1A2 (cytochrome P450 family 1 subfamily A member 2): biochemical pActivity 5.3
- CYP2C9 (cytochrome P450 family 2 subfamily C member 9): biochemical pActivity 5.75
- HTT (huntingtin): biochemical pActivity 4.45
- CYP2C19 (cytochrome P450 family 2 subfamily C member 19): biochemical pActivity 5.25
- ALDH1A1 (aldehyde dehydrogenase 1 family member A1): biochemical pActivity 4.85
- PORCN (porcupine O-acyltransferase): cellular pActivity 7.82
